Compound: GB1107
Species: Homo sapiens
Database: Probes & Drugs

Targets (5):
- CG-1B: biochemical pActivity 6.22
- LGALS1 (galectin 1): biochemical pActivity 5.43
- LGALS3 (galectin 3): biochemical pActivity 7.43
- LGALS8 (galectin 8): biochemical pActivity 4.52
- LGALS9 (galectin 9): biochemical pActivity 5.6
